Praomys tullbergi: curated Gene Ontology annotations
Source: UniProt-GOA
Evidence codes: ISS sequence or structural similarity

cytochrome-c oxidase activity (molecular function, GO:0004129)
- MT-CO2 (Cytochrome c oxidase subunit 2): enables, ISS; contributes to, ISS

mitochondrial inner membrane (cellular component, GO:0005743)
- MT-CO2: located in, ISS

respiratory chain complex IV (cellular component, GO:0045277)
- MT-CO2: part of, ISS
